# SREBF2 (sterol regulatory element binding transcription factor 2)

Organism: Homo sapiens
Source: ChEA3 tissue library, skin
Content: genes co-expressed with the factor in samples of this tissue

Co-expressed genes (300):
EPHB4, CLSTN1, NHSL3, BCR, MTA1, DDR1, TMEM63B, SMARCD1, PTPRF, AGRN, SCRIB, STRN4, PBX2, TRAF7, CNOT12, NFE2L1, MARK2, TTLL12, CEP170B, CAPN1, RTN4R, VAV2, ATXN2L, BSG, APP,
BAG6, MID1IP1, ATXN7L3, SH3BP1, RNF44, DCAF15, HIRA, TCF3, SBF1, ATP13A2, LSR, AXIN1, SEMA3F, LLGL1, SCAP, SLC75A1, HK1, PLXNB2, PRRC2A, DAB2IP, NHERF1, RABL6, REXO1, CARM1, PTBP1,
STXBP2, KHSRP, OPLAH, SMARCB1, RBM38, FOXK2, ADAM15, LRP5, NELFB, FBXL19, SLC7A5, TMEM94, MINK1, ARF3, CDH3, DAZAP1, DGKZ, SREBF1, TRABD, CNOT3, CHTF8, NOTCH1, ZNF598, SSH3, SF3A2,
LAMA5, RPS6KA1, EEF2, UBA1, ALDH4A1, SACK1H, HSF1, PTPRU, DGCR2, INTS1, CSNK1G2, FLII, MFN2, ITPR3, HYOU1, CDK16, EFNB1, GRK2, SPINT1, NCK2, KDM5C, PTPN23, UPF1, STARD3, DLST,
ARHGEF16, SYMPK, BAHD1, MMP15, SEC16A, BTBD2, DHCR24, CELSR1, DIAPH1, DOCK6, GSK3A, DHCR7, LONP1, ARHGEF18, SLC2A1, BAIAP2L1, MTA2, ZNF777, MICALL1, NECTIN1, CIC, AGAP3, TMEM102, SLC3A2, COL4A6,
TMEM259, ERF, PHRF1, AARS1, CCAR2, GNB1, MKNK2, GIT1, SPINT2, HNRNPUL2-BSCL2, SLC9A1, RHOT2, DAG1, LEMD2, ZNF219, NEURL4, SAFB, VARS1, CDC42BPB, FKBP8, DVL1, DDIT4, MED24, LSM14B, PLXNB1,
RCC2, RALY, SERINC2, SLC16A13, PYGO2, OGDH, SRC, ZC3H3, LSS, ARVCF, UBN1, SMARCA4, GANAB, GPR107, KLHL25, CBLC, WASF2, FSCN1, PPP1R26, BAZ2A, PRKCSH, KHNYN, TSSK6, CDK18, CLUH,
NDOR1, EPS8L2, APH1A, PLXNA1, ZNF282, SIN3B, FURIN, TKT, PITPNM3, SEMA4B, SEPTIN9, WDTC1, SF1, CASKIN2, MARK4, FZR1, SCAF1, KLC2, MARK1, KLF16, PLCB3, SGTA, USF2, WDR5, ITPK1,
SLC1A5, ZNF653, PC, ITGB4, CDH1, MGAT4B, ZNF865, DNAJC5, FLOT2, PLEKHG3, TRAP1, BCL9L, SND1, PFKL, PLCH2, PAQR4, ZNF205, MST1R, GNB2, NSMF, LDB1, LMTK3, UBAP1, PRKCZ, NACC1,
PDIA3, RNF167, EXTL3, TMEM61, FASN, GTPBP1, DHRS13, POR, SELENON, TLE5, CIZ1, CNKSR1, ZDHHC5, PACSIN3, LARGE2, ZDHHC18, AC005077.14, SLC6A8, PCK2, CHERP, DDX54, HDGF, R3HDM4, SLC44A2, PPP6R1,
PWWP2B, MED25, RP5-1187M17.10, TRIM28, STK11, ITGA3, GTF2H4, ATP2A2, MOGS, PNPLA6, LRRC8A, RAI1, POLR2A, ELMO3, DTNB, ESRP2, ZBED4, GPR153, JAG2, SUN1, TAF15, USP19, ARRDC1, MEGF8, TBC1D9B,
ATP1A1, AKAP8L, SF3A1, HSFX1, VPS37C, ATRN, SNRNP70, SYT7, PIK3R2, TOLLIP, PROSER1, GLYR1, FBXO2, PCSK4, NYAP1, COL7A1, XAB2, CNNM3, RNF126, IL4R, IGSF8, GRK6, RAD23A, FLNB, ARAP1
